Organism: Xenopus laevis
Source: Gene Ontology annotations
Aspect: molecular function
Evidence codes: IEA electronic annotation

Genes annotated directly: enables, IEA (8):
s1pr1.L, s1pr1.S, s1pr2.L, s1pr2.S, s1pr3.L, s1pr3.S, s1pr5.L, s1pr5.S

GO term: sphingosine-1-phosphate receptor activity
Combining with the sphingolipid sphingosine-1-phosphate (S1P), and transmitting the signal across the membrane by activating an associated G-protein.
Identifier: GO:0038036
Synonyms: S1P receptor activity
Parent terms: is a bioactive lipid receptor activity
